Phenotype: extra gonadal sheath cells
Species: Caenorhabditis elegans
Database: WormBase phenotype annotations
Description: Animals exhibit an increase in the number of somatic sheath cells surrounding each gonad arm compared to controls.
Identifier: WBPhenotype:0001992
Parent terms: is a somatic gonad development variant; is a cell number increased

Genes whose perturbation gives this phenotype (1):
- cki-1 (Cyclin-dependent kinase inhibitor 1): (RNAi) WBPaper00006209
